zinc ion transmembrane transporter activity (GO:0005385)
Saccharomyces cerevisiae, YeastEnrichr library GO Molecular Function 2018

Set type: genes annotated to a Gene Ontology molecular function

Genes (9):
ATX2, COT1, MSC2, YKE4, ZRC1, ZRG17, ZRT1, ZRT2, ZRT3
